Organism: Homo sapiens
Source: ChEA3 tissue library, liver
Content: genes co-expressed with the factor in samples of this tissue

Co-expressed genes (300):
FAM25A, HCG22, BMS1P21, RP11-403I13.4, XX-FW81066F1.2, RP11-403I13.9, PGBD4P3, RP11-84A14.6, AC007228.8, SPINK7, BP-2171C21.2, RP11-343C2.7, ST13P5, GLUD1P6, CTD-2285G11.1, RP11-369J21.13, RP11-15B24.3, AC005779.2, CALML3, RP11-157L3.6, CCDC179, AC007389.1, PSMB3P2, PFN1P3, SCGB1A1,
CLCA4, CTD-2547E10.6, RP11-382B18.5, PCBP2P1, ST3GAL1P1, CLCP1, RP11-407P15.1, UBE2L2, RP11-342A23.1, MRPL35P3, RPL13P6, TEX12, RPL23AP51, RP11-508N22.9, TSSK1B, RP11-343C2.9, CLDN34, RP5-937E21.8, PPP1R2P2, FAM238A, CCPG1, CTD-2666L21.1, RP11-505K9.4, GPR79P, AL365273.1,
RP11-25H11.1, H3P4, RPS21P4, MUC22, RP11-741G21.1, AC018735.1, API5P2, ZNF705EP, RP11-73B2.6, IDI2, RP11-23J9.6, YTHDF3, AC213203.1, FAM91A3P, OR6M3P, SIGLEC22P, RP13-210D15.4, FAM91A1, ZP3RP, RP11-1221G12.2, RP11-69H7.2, SCAMP1, NUS1P2, RP4-614O4.11, TRIM26BP,
MIPEPP3, LRRC77P, LMAN1L, AC010642.2, PCBP2, ESRRAP2, IFITM4P, FADS2B, DEFB109D, ENPP7P4, SLC6A21P, RP11-128B16.5, RP11-475I24.9, OR5AK2, PSPC1P1, PFN1P6, BMS1P7, PTCHD3P1, HNRNPA1P62, MED28P7, BMS1P4, HNRNPA1P7, CFAP99, RP11-236F9.2, RP11-697N18.3,
FBP2, CTC-312O10.2, HMGN2P38, RP11-10G12.2, ZNF705A, FAM25BP, ULK4P2, RP11-885B4.2, IMPA1P1, AP002884.2, RP11-346J10.2, RP3-465N24.5, RP11-98L12.2, MT1CP, UBXN8, ASB15, RP11-100G15.12, CTD-2313N18.7, STRIP1, RP11-605P22.1, RP11-123K3.4, GCSHP3, DEFB109B, ADRB3, OR5BK1P,
RP11-303G3.6, OFD1P6Y, GOLGA8M, RNF2P1, AC010547.9, AC243587.1, HMGN2P5, RP11-212P7.1, AC023908.1, CH17-478G19.2, ANKRD7, ABHD16A, VPS11, POLDIP2, AC092798.2, PFN1P4, HNRNPCP2, TRGV1, RP11-478C6.2, ANTXRLP1, SAA2-SAA4, AC000095.12, AC092835.2, CTD-2207L17.1, SMURF2P1,
RP11-403P17.5, RSU1P3, C5orf67, AC018804.6, FAM238B, CEP164P1, ANKRD20A17P, RBBP4P2, HMGN2P28, RP11-23J9.7, PKD1L3, RPL23AP34, LINC00674, RP11-795F19.5, OR2A1, HMGN2P27, BMS1P3, RP11-322E11.6, C3orf80, RP11-77K12.5, RP11-307N16.6, AC144568.4, RP11-553K23.2, RP11-727A23.1, CCL27,
PDZK1P1, AC073135.8, CICP6, ATE1OSP, CTC-490E21.12, RP11-1281K21.2, ADAD2, HMGB3P20, H3-7, OR10J7P, GLUD1P2, SLC30A5, RP11-6B6.3, RP11-206L10.8, SPTLC1P1, RPSAP41, KIAA0040, PDE4DIPP4, RP11-274B21.13, RP3-454G6.2, MT1DP, CSNK2A3, RP11-214K3.25, AC025263.3, AC130709.1,
ADAM20P1, ACSM5P1, SEC22B, RP11-574E24.3, OR5AK1P, PGA5, RP11-58C22.1, SMIM2, GNRHR, FGF10, COX7BP2, RP11-453E17.3, PDXDC1, ENPP7P1, WASHC2FP, ABCB1, OR5BT1P, AC004381.8, SUGT1P1, RP5-1065J22.4, IGKJ2, ZFP92, RP1-37E16.12, OR6U2P, RP11-702H23.2,
GJA9, RP11-141C7.5, RP11-104G3.2, RP11-1036E20.7, RP11-74C1.2, FXYD6-FXYD2, C1QTNF9B, NUP210P3, EEF1DP2, RP11-262H14.11, CRNN, OR2C3, VN1R34P, PPP1R2, RP11-643G16.4, RPL23AP52, DYNLRB2, PTMAP4, RP11-27I1.4, AC093642.5, FDPSP7, HAPSTR1, BMS1P2, LA16C-306E5.2, MT1X,
OR7E47P, RP11-848G14.2, PARGP1, RP11-55J15.2, AC016582.2, RP11-360D2.1, GLUD1P3, RP11-723O4.3, RP11-330M2.4, CCDC150P1, RP11-903H12.5, RP11-353N4.5, RP11-672F9.1, IGHE, NCOR1P1, RP5-1173I20.1, ADIPOQ, RP11-456N14.6, OR6E1P, TRGV2, RP11-495P10.10, HCG27, ERICH6, DPPA2P3, GS1-124K5.8,
NBPF5P, RP11-143H17.1, TSSK2, RP4-777O23.3, SVIL2P, PRSS51, RP11-248C1.3, PPP1R2B, RAB40AL, RP11-119D9.4, CIBAR1P1, SYNJ2BP-COX16, RIOX1, AC010091.1, ZNF839P1, RP11-690I21.3, DPPA2P4, ETDB, RP11-295H24.3, LRTM3, VSTM2A, LDHAL6B, RP11-266K4.1, RP11-727A23.8, CCDC196

Transcription factor: HSFY2 (heat shock transcription factor Y-linked 2)
